Transcription factor: ZFP36 (ZFP36 zinc finger CCCH-type) (part 1 of 3)
Species: Homo sapiens
Database: TFLink, small- and large-scale evidence

Targets (8221):
RUBCN, PGBD2, NRP2, PROC, IBA57, ZNF644, TP73, DCUN1D2, TANGO2, TAF12, ITGA3, UBE2G1, ATP6V0A1, MX1, EFCAB11, NR4A3, PTPRS, PDE5A, CD40, ALKBH4, FBXW8, TPP2, ZNF786, MAP2K1, EIF3H,
TRAPPC2B, RER1, PDE4A, PPM1M, MRPS35, ZNF850, CHML, RFC2, DNLZ, NID1, VEGFB, CPPED1, ZNF324, HOXB2, ECH1, SMARCD1, FZD6, CCNF, RBIS, QRFP, NT5C3A, USP12, MAGEA12, CTC1, MTMR10,
PRKAR2A, PTRH1, SRFBP1, CHRDL2, SVOP, PHTF1, LIAT1, HILPDA, AMPD3, GPNMB, SESN3, MAP1LC3B, LNP1, ZNF107, ETV4, TLN2, TEX22, ANXA6, PIK3R5, RUNX3, IGLJ5, SEC61B, MICU3, GAS2L3, AK1,
PMPCA, ZSWIM1, ARHGEF3, GSTM4, ZIC2, CCND1, SLC38A6, LMO4, MMP17, BUB3, MED4, DTX4, USP8, AHCTF1, METTL6, ARPC1A, ERBIN, SAMD11, GCLM, C5orf63, PLEKHF2, GLIPR1L1, CNOT10, VIL1, CYRIB,
EPB42, QTGAL, NDUFB7, VARS2, UBE4B, DNASE1L2, ACAP3, LDB1, PXYLP1, TOP3B, C14orf180, STK11IP, SLC16A1, ZFYVE27, ADAMTS5, GDI2, PEX16, NPHP4, DDX23, EIF2B4, RPS6KA4, PCF11, FZD5, KCNE3, PABPN1,
PCSK4, KAT14, RAI2, CD300A, NIPBL, FRY, LPIN3, CDK10, MINK1, PYGB, TMEM126B, RUFY2, WDR70, MTF2, SPAG5, CALML4, TSGA10, GABBR2, GSN, NOP14, CDYL, NES, FRMD3, KCNQ2, NRTN,
SP140L, PRDM4, APBB3, SIM2, PLEKHA1, TBX6, TTC4, MZT2A, TRMT10A, SUDS3, MOB1B, RAB3A, ISCA2, PREX1, CLDN23, STAR, ATMIN, FNTA, PPOX, RFTN1, SIRT5, RPL22L1, SPSB1, KLRG1, CPD,
CES2, GLI4, SPIN2B, MAST1, FCRL5, KPTN, GFI1B, ASPSCR1, TSC22D2, ETFDH, PFKFB4, MTX1, RWDD1, UBE2C, SYT8, FTCD, ZNF296, WNT2B, TRPV1, SPTBN1, SNRPA1, CIMAP1D, LCTL, POFUT3, ASF1A,
PRAC1, PCID2, MED19, DDB1, IGF1R, COX10, TIMMDC1, PTGER4, SASS6, PHF24, SYNE2, MTRF1L, ANKRD17, PDAP1, DNAJC2, ZNF404, SFTPB, CTXND1, LSM10, KANK2, CPAMD8, AFAP1L1, MYO18A, ESRRA, SF3B5,
RRBP1, H2BC26, ZGRF1, ZNF169, ICAM5, GATAD2A, ZNF337, CTSA, PRRT3, SUMF2, GPHN, R3HCC1, SNX12, CHGA, MTFMT, EGLN2, TLE5, OTOP2, OVOL3, PRRC2B, USO1, HES1, STK3, LENG8, CYP4F11,
CTDSP2, NRM, DCAF5, CA9, CDKN1C, PRKRIP1, RAF1, H1-2, TIMCC, UBE3A, POLD3, C22orf46P, GPRC5A, TMEM258, ETV3, NUCB1, SESN1, SEC24A, ADGRG7, NFIX, UACA, ZNF319, TTC9C, HIVEP3, ATG14,
SPECC1, PTK2, ADGRE3, TJP1, KIF3C, BRCC3, CHSY1, SPRYD4, EGLN3, PRRG4, THBS4, SWT1, ARMC12, PPP2R5E, S100A6, NIBAN3, HDAC1, RPLP2, ATP1A1, GNA13, HSD3B7, PLD3, VPS35, SERF2, ANGPTL6,
NCBP1, FAR1, HVCN1, CIZ1, ERLEC1, ITK, KIFAP3, TPRN, REC8, ENDOG, ZNHIT6, PPP5D1P, ANKH, CBX8, SCAMP2, OPA1, ERCC2, UBXN2A, ZC3H12A, FADD, MBTPS2, STK17A, MICAL3, OLA1, POLE4,
PFKM, SEMA4C, ADD2, SYTL1, DYNLRB1, CRTC1, HYCC1, C8G, HMGXB4, HACL2, RESF1, LMBRD1, STT3B, CCDC85B, HSPA5, SLK, RAB3GAP2, GCH1, CREB3L4, BCAR3, COA8, DNMT3B, SLC43A2, PAQR4, PACSIN1,
COA1, FBXO24, UTP18, ZNF284, GKAP1, CEP250, RING1, TNNC2, PARVB, PKN3, TMEM59, KRT17, ZNF790, BAIAP3, CENPQ, CBX4, RBM25, CARM1, ARRB2, ACP7, PHF19, PITPNA, ALDOA, PIAS3, CACHD1,
RBM15, EGFLAM, IGSF8, HNRNPL, WNK1, GPR152, ACOX1, DUS3L, ZBTB40, SPECC1L, FBXO33, JOSD1, NFAT5, GRHPR, WSB1, RPS6KB2, LY75, FAM117B, CENPS, ANXA7, HCN3, SRRM3, CEP290, SNX21, CKM,
RALGAPA1, CEP112, RPS18, LRRC71, PHF13, C16orf54, ZNF511-PRAP1, MRM3, CNTNAP2, BLMH, NAA80, TOR1B, USE1, INTS14, RAI1, RPL6, GALNT11, EPHA8, C12orf57, ARHGAP45, SSR3, UHRF2, MOB3A, ZNF160, RNF19B,
BTBD2, CRHR2, SH3GLB2, CHCHD7, FTL, REX1BD, MDH2, MARK3, ALPL, FAM149B1, HOMER1, BCAS4, FSAF1, TMEM250, AQP11, LMTK2, TASOR, TMEM68, AP2M1, OFD1, SCAMP3, MPO, AVPI1, MRPL44, TTC17,
INPP5K, KIF21A, CYP1A1, KATNIP, ZC3H15, TCTN1, KAT5, RASD1, ITPK1, SOX15, ITGA7, YY1AP1, PHF8, PSMD3, PABIR2, LRP10, SMPD1, PTGS2, CARD6, FAAP20, PADI1, C1QTNF8, SNAPC2, CREBL2, PRELP,
POC1B, ARIH2, CSTF2T, SDHD, RAB40C, WDR75, TVP23B, CPSF6, CLPTM1L, MUCL1, HNRNPLL, TCHP, ITGAL, DUSP2, KDM4B, THAP12, FAM234B, XPR1, RPL13A, WDR97, HPS6, YJEFN3, BRD4, CIPC, VCL,
ARID3B, TTC31, NKG7, ECE1, ZDHHC7, PIM1, PLS1, EXOC7, GGA1, CALHM3, EOLA2, FERMT3, SOCS1, NOC2L, EHD1, SMIM20, RBM12, PAX9, CD58, ZNF865, PPP1CA, WDR26, APOL2, CD53, GLIS3,
CEP72, FAM76B, HACE1, FAM117A, CD2BP2, BST2, LZTS2, FAM13C, S1PR1, USP2, SERPINA1, NT5DC2, ZNF292, STYXL1, ZSCAN25, CAND2, AKAP17A, ZNF407, USP20, TGIF1, C11orf21, H2AZ2, ZNF184, RGS9, CRAMP1,
SQLE, TENT4B, RPL23, CCR7, MRPL33, TPRA1, MMRN2, SOX13, NEDD1, MTMR9, POMGNT1, MAP3K10, TRMT10C, HSP90B1, DDOST, LYSMD1, C1QTNF6, PTMS, HLF, CNBP, GPR35, RSPH1, ZNF34, SRC, POU2F3,
SSBP2, LRBA, DPM1, AGFG1, BCL3, CAMSAP2, CLSTN3, LAMTOR2, HSF2, CDKN2A, TNRC18, RAD23A, RBL2, DOK3, COX20, RSRC2, SYCE3, PAM16, EIF3K, LGR6, ULBP3, MAPK1IP1L, CFAP276, CSE1L, HOXC13,
EMP3, ZBTB1, HMX3, SRRM2, AMBP, PCMT1, HSD17B6, C10orf53, RNF8, KCNS2, SPHK2, HERC4, NCOA7, SLC36A1, LCK, KLF14, PTGES, SRGN, CHMP1B, DYNLT4, MEGF11, RABL6, GRK2, DDIT4, ZNF423,
ALDH1L1, ARHGEF7, ERMAP, PDCD7, PCDHGC3, PDCL, EDN2, SP7, UBA7, TMEM150A, MED12L, MKLN1, ZNF221, RUNX2, ICE2, CEP19, CPEB2, ZNF470, HDAC11, ANTXR1, COQ8B, NICOL1, MPC1, SLC2A4, CHN1,
NCSTN, FAM78A, EXTL3, MANBAL, RANBP1, SLC39A11, INAFM2, SEPTIN9, DHRS13, SH3PXD2B, SSU72, DCAF4, AP4S1, USP53, ABLIM2, TRIM25, POLE3, FBXO15, TMEM14C, EIF2B1, EDN1, VGLL4, PALM3, UNC13D, C5orf15,
SLC16A13, NDE1, BUD31, POLD1, CAPG, RASGRP3, ARHGEF19, LACTB2, SPI1, DHX35, GTF2I, PRAME, E2F7, RTEL1, MRPS12, AP1M1, C2orf72, CRYZL1, SFXN4, MEOX1, ZNF611, SRPK1, RPL21, CPT1A, NEDD4,
ACY3, DNAH7, RAD54L, MOK, IL2RA, PLIN3, NIPAL4, TAMALIN, ABCB9, LSP1, NPY2R, RUVBL1, OSGEPL1, IGLV9-49, SETD6, SAAL1, PTK6, CRAT, TKTL1, KLF17, C10orf143, SCAMP5, GHITM, IPO13, SPATS2,
MAP4K4, PPARG, LRRC23, CFD, RAB4A, SRSF7, ACSS2, GHRHR, STK32C, FAAH, KRAS, CD300LG, INTS6, DHX29, GAL, CEP135, ADPRS, ZBTB3, ATG4B, FANCL, BHLHE23, OVOL2, SDCBP2, ZNF316, HPCAL1,
VSIG10, NUS1, HNRNPC, H4C1, IKBKG, ZSWIM3, PRF1, STX11, GRK4, DHX9, S100A4, EP400P1, GTSE1, WWP1, ISCU, PSMB8, DDA1, ISLR2, GNG3, PEAR1, NADK, OBSCN-AS1, TIMP1, FBP1, SLC35E1,
B3GNT4, ELN, GATA6, NINJ1, AIRIM, MT2A, DEFB124, HCRTR1, ITGA9, EHBP1L1, POLR2E, SLC38A12, GMPPB, CTNNB1, SRSF1, FAM193B, CTDSPL2, PLP2, KDELR1, YIF1B, GLT8D1, PHRF1, DMWD, PMFBP1, PEX6,
RMC1, ANAPC2, ESS2, SEC16A, WIPF2, CNGB1, AARSD1, CD8A, CEP104, STON2, SUB1, SLC25A43, CAPNS1, LY9, KIF16B, ZNF860, EME2, DDX42, C2orf68, RPAP1, CDKN3, CYB5D2, SPTBN4, PECAM1, HLA-DPB1,
DPM3, TAF1C, CCDC97, SEC63, TMEM126A, DCAF15, PLIN5, KIF2A, GK, MZT1, RTL10, C2orf92, URGCP, TRIM65, RPGRIP1L, TWSG1, NOTCH1, ZNF581, RPIA, DNAAF3, MFSD12, SLC39A3, GNAI2, SLC25A20, RHNO1,
PRKAR1B, PPP4R3B, ARFGEF2, CD164, TSPAN14, OAS2, ETV5, PI4K2A, TYW3, CDK18, STK16, C6orf62, RABIF, ATP5F1D, ANG, EDF1, ZDHHC6, FBXO34, CRKL, RFFL, TWNK, BAK1, GALNT6, ABHD2, OST4,
VPS13D, UNK, DYNC2LI1, ANKS1B, PNRC1, TRPT1, MYO19, KIF1B, FAM222A, ZNF106, YTHDF1, DBF4B, FAM187A, MKNK1, KPNA2, PNPLA8, LRRC57, NT5DC3, PPP1CC, PPM1N, GOLM2, TRIB2, TADA3, RNASE4, CCDC7,
EMC4, DBR1, PACRGL, GIN1, KLHL11, NPR3, PPP2R5D, PHF21B, MRPL4, MLYCD, ANKRD52, PSORS1C1, BEND6, KDM7A, RRP1, CENATAC, GTF2H3, HEBP1, MED25, HCAR1, LTAP1, WDR6, ELK3, ZNF180, HAPLN4,
PIEZO2, KCNQ5, UBE3B, SCAMP1, ZNRF1, ASNS, ATAD2, RNF167, NEDD9, GBX1, SCD, RRP9, HDDC3, ALG14, EPS8L2, ATRX, SAMTOR, HDHD3, ILRUN, HLA-DMB, SLC7A1, MS4A1, HPDL, DUSP6, PSMD4,
IDE, PLK1, ZNF26, COPS2, ARSG, PGM2, UBALD1, DISP3, CDKN2AIP, ZDHHC12, CD38, SLC45A4, KIAA0930, RHOD, RECQL, TNFRSF10B, TRAJ48, WRAP53, IGF2BP1, ZNF276, SMG1, DNAJC6, RTBDN, H1-10, ZNF287,
RPTOR, CNOT1, TXNDC16, ACBD6, ING2, DUSP26, SEPTIN5, BAP18, BIRC3, CLCN6, GLDC, DRC10, MED16, MARCKS, HOXA5, RP9, SH2B1, ATP5IF1, DHTKD1, CXXC5, CLCC1, ALG3, RUMY1, HASPIN, SURF6,
ARHGAP1, SNX30, CCDC8, ADRA1A, ZNF787, UQCC4, TPM4, CFAP97, SYS1, TBCC, GSTA4, PSMD5, IGSF3, RNF181, CIMAP3, HNRNPAB, SPACA6, RNF34, SKIDA1, MLLT6, SMARCA2, KRT86, LYPD5, DIMT1, EIF2AK2,
ITGB5, PAGR1, DOCK4, VPS26A, SCGB2B2, TTF1, GIMAP1-GIMAP5, ZFTRAF1, CLIC1, ARSD, SPATA4, KDSR, CCDC88A, GAD1, SLC48A1, FEM1A, WDR48, SECISBP2L, CCNA2, GOPC, HERC6, IDI1, THEM4, LECT2, SLC39A4,
GNPAT, ZFAND2A, RPLP0, CYB5A, SLITRK5, ASS1, PDF, FXYD5, SHMT2, CAPN7, ZC3HC1, ARHGAP8, PCGF2, TM2D3, TMEM132A, DNAJA1, PRRG2, BTF3, CNTFR, FAM204A, NDUFS8, TPT1, TRA2A, RBBP9, SEC16B,
DRAM2, ZNF740, COL6A1, SCG2, USP32, CLYBL, P2RY6, PAK4, LAX1, FBXO46, P2RY11, NSD2, TMPRSS2, SCUBE1, CAPZB, SARS2, HPCA, MATN1, MYO15A, EGR1, TMEM44, OSBPL2, ASGR1, KCNT1, ZCCHC4,
CABLES2, INTS6L, TIMM17A, TRMT10B, MOB3C, TMPO, C9orf78, PRSS56, FGF1, TBX21, NR2C2, ZNF624, KCMF1, ATP5PD, FHL1, PLEKHA5, SLAIN2, REL, EXOSC4, ME1, TDRKH, CNPPD1, KRT7, IL2, CEP350,
ZNF20, BAD, SOCS7, IFNLR1, LIG4, ATF7-NPFF, METTL23, PAK2, TMBIM4, TSLIG3B, SEC14L4, SMAD7, PPP1R9B, COL7A1, TMEM267, DBP, PIERCE2, UCHL5, BTBD19, SLC24A1, ELMO1, ELFN2, RPL5, PIP4P1, ITGAE,
TMEM130, CHST2, MUS81, AP1G2, DHDDS, OLAH, CCHCR1, ITGB1BP1, SLC9A1, PANO1, SMIM5, ATP10D, WRNIP1, ZDHHC4, FAM53C, RCOR2, TM9SF1, COPA, MED10, SOCS5, TFAP2A, CENPT, MRRF, DTNB, RAB3IP,
INTS12, IQGAP2, B3GNT2, CMTM3, MLKL, FGR, STMN3, DOCK7, DCAF1, RAB21, TCF19, SZRD1, CAMTA1, RPS3, ARIH1, VSTM2L, TMEM259, GRM8, PMM2, SERPINB2, EBI3, IKZF3, TSPAN17, NFYC, SGPP2,
YY1, CD70, DESI1, PDXK, SART3, CEP76, NFKBIB, PIM2, NIPSNAP2, PRMT1, ARL5C, PEF1, RALB, DONSON, RPS13, DSN1, FZD7, ESYT1, LANCL2, ATF7, ZNF205, SHANK2, NIPA2, NR3C1, BAIAP2L1,
MRPS5, SMC3, NELFCD, CEMIP2, HRAS, PHACTR2, SLC29A4, ATG3, SLC7A10, NCBP3, TENM4, EIF1AX, SMYD4, TMEM167B, MKKS, EIF4ENIF1, FNBP1, ITPRIPL1, DLK2, VSIR, NABP1, ENTREP2, TAP2, NOPCHAP1, YJU2,
COA7, KMT2C, NDUFS6, MYNN, TBC1D23, SP5, TTC3, MAP3K12, FOSL2, CCDC77, LRRC47, FAM174A, NTAQ1, TMA7, CPNE5, GDF5, CSRNP1, RPL28, ATG16L1, TARS3, INSM2, CEP63, MYH10, KLHL36, ZNF32,
ENDOV, CHN2, SLC44A4, TRA2B, TMED4, DCAKD, ICMT, GDPD5, TULP3, WWTR1, THG1L, SMG8, REST, PYGM, KCTD5, WAS, MATCAP2, RNF207, CHD4, ZNF558, CHST9, HSPE1, MORC3, ATR, GPATCH8,
CAPN1, COL16A1, NSMCE3, CHAF1A, ATG2A, HOOK1, DPH1, HEY1, PPP6C, ARHGAP40, KLHDC2, ZNF213, TMEM41B, ADGRB3, LPXN, MCCC2, PDP2, CDKN2C, FUZ, MRI1, MBD4, SELENOT, METTL2A, PEMT, CPLANE2,
BORCS7-ASMT, PEX26, CETN3, IMPDH2, ZC3H8, HPS3, OTULIN, RNF187, RIGI, PRSS22, ENTPD4, RND1, FUS, JAK1, MAJIN, MED9, HOOK2, CFAP54, MTUS1, ELANE, JADE1, SSH1, XRCC5, H2BC5, FBXO28,
NLRP12, HM13, TMEM256-PLSCR3, TRAPPC6A, ERF, ZBED1, DDX27, ZNF500, PHC3, TMEM60, ZNF165, ID1, LINC03040, C3orf18, ZFP90, BATF, ARFRP1, SGTA, MATR3, PAQR8, LHX1, CD48, FKBP10, UBE2F-SCLY, COIL,
RBM3, IL1R1, ERRFI1, MAFB, NEURL1, ZNF91, ATM, MAPK6, RAB27A, RHOG, SCML4, PTGDS, ANKRD18A, PHPT1, ELF2, WDR81, BTN3A2, ODR4, TMEM38B, NELFE, POLG, DOCK8, PHLPP1, PLCG1, MAPK14,
CITED1, GNG14, NUCB2, IGSF9B, BRF1, ZSCAN20, ZNF599, KIF3B, RAB7A, KIAA0319, AQP5, PRSS27, SH2D4B, GGA2, PRSS53, TSNAX-DISC1, CCDC59, DNAJC25, PHOSPHO1, DAP, ZNF830, PPDPF, PPP1R3F, HEMK2, TRAJ49,
AKR1B1, SLC30A6, P3H4, CANT1, ACTR5, SEMA7A, ANK1, NUP205, KLHL17, HIBCH, CDKL5, TDRD7, CCDC43, HOXC12, SLC17A9, KMT2D, ZNF286A, SH3TC1, CLEC2D, DYRK3, PPIL3, PRPF3, HELQ, POLR3H, APAF1,
CD63, EEF2K, DNAAF1, MAP3K7CL, MYLIP, PRR11, TRAPPC13, TRAJ45, ZNF576, P4HA1, SOST, MAPK9, HROB, PICALM, BBS7, HIF1AN, SDE2, GTF3C5, SDC3, FRS3, SP2, TESK1, SESN2, PRDX2, KDM2A,
VPS52, ZBTB2, AJUBA, SLC25A39, PKD2L2, POFUT2, PSMA4, ZNF721, TMED3, PAIP1, FAM107B, BYSL, PRDM1, RESP18, SBNO1, ASPHD1, MAU2, FBXO41, GPRC5B, NFE2, RAB5A, TBC1D20, AFTPH, ALDOC, ATP5PF,
PRP4K, OVCA2, RCL1, PPFIBP2, PPP1R35, SULT1C3, TUBB8, GPR21, SUN2, LASP1, SLC39A8, MATCAP1, TMEM266, NFIL3, QTRT1, TBC1D8, RPS12, KDM5B, NDUFB10, GPR174, COTL1, INTS2, PIMREG, UMAD1, DDX11,
MIOS, FAM50B, PDK1, FBXO4, PHF14, COMMD8, ACSF3, SHANK1, FHAD1, ZNF707, E2F3, CCDC83, RABEP2, MYOF, XYLT1, H2AC4, PAOX, PCK2, ORAI3, IRF2BPL, RRP12, TAOK1, TMSB4X, SYT7, GCKR,
ATP2B1, METTL1, CHCHD4, TRAPPC6B, HIPK4, COCH, PREPL, PASK, ARL15, TSLP, TMEM116, H3-3A, PSMD7, RBM6, UBASH3B, GOSR1, PLXNA2, GALT, MAP4, KCNG3, AHSA2P, S100A11, SMARCC2, EXT1, KAT2A,
MAP3K8, RFK, SASH1, ITGAX, GRIP2, NSUN4, RRAS, CYP2E1, MYCBP2, MDM4, UPK2, TMEM187, PTPDC1, FOXP4, ADAM17, FADS1, ASCL1, CENPL, ANKRD18B, PRKCA, SDHA, SAMD4A, ZBTB12, UBR4, SETD3,
PTCD1, AHCY, LUC7L2, KLF10, EPPK1, MOB1A, LHX9, RRM2, RPL3L, MCAM, MAGI3, RAB3IL1, PDE4D, TBC1D12, PRKD2, SYNGR1, GTPBP6, AMPD2, CAMLG, SNAI1, EPHA6, TSPOAP1, MTHFSD, MAT2A, PHF21A,
STYX, SP8, UTP6, KDM4C, ATF6, DHX33, ELAVL1, PARP4, MAD2L2, TXNRD2, C8orf58, TBR1, MAPRE1, MAP2K2, MRPL36, BCOR, RBL1, YIPF4, LRP8, ZNF529, PSMF1, TRMT61A, ATG4C, CCDC63, GPR146,
NTMT1, ST20, ST6GALNAC3, ADAM8, HBEGF, PARPBP, UNKL, EOLA1, ALDH9A1, PDIA6, CAMTA2, AP4B1, SUPT5H, FDFT1, RBBP5, DBNL, CC2D1B, BAG4, C18orf32, OLFML3, CPSF1, COL12A1, SH3GLB1, ANKRD36B, ARL11,
ANPEP, SLC61A1, KAT6A, COX11, TMEM91, CSNK2A1, C17orf58, UTP23, BTN3A1, CNOT6, ZKSCAN8, CXXC4, ACTR1A, TEX38, SLC12A8, POLM, SERAC1, SCAI, RGL3, NLRC5, JPH2, HORMAD2, DYNC1LI2, RPL26, RC3H1,
MTMR12, CEP131, DMAP1, EEA1, HSD17B4, SCNM1, GATM, TFAP4, SC5D, SLC7A6, UROD, XCR1, PKN1, PPFIA4, ARNT, CCER2, PPIL6, UNC119, SCO2, C1S, PIF1, PRLR, DNAJC22, RHOF, LST1,
RHEX, CFAP300, SHLD3, OCIAD1, TMEM247, CBX6, CANX, CAMK2N1, GYPE, LOC730098, ZC3H18, WWC3, TMEM191B, TRAPPC1, BCL6, ARL14EP, KCNC3, C2CD5, ATOSB, ABHD6, ASF1B, TOM1L2, CLPX, RTEL1-TNFRSF6B, LRFN4,
BPIFB1, ACTB, PPP1R13L, SMIM13, ATP2C1, UBR5, GPR162, PITPNC1, MYO5C, RBSN, LAMA5, CX3CR1, RPS6KA1, FGF17, SH2D3A, ZNF566, NECTIN2, HOXA3, USP31, IL1RAP, MICB, RPRD1B, TMEM127, RALY, EXD1,
OR6S1, MAEA, ETFRF1, CHIC2, RPL37, SERBP1, SMIM10L2B, TEKT5, NRG4, ZDHHC24, MAP1A, ADPRHL1, MSH3, PRPF4, CYP2A7, GJC1, VPS4B, DAB2IP, SH3KBP1, BAG1, SSTR5, WDR4, CCRL2, GTF2IRD1, ATP8B4,
FIBP, CISH, ZNF25, PBX2, NACC1, ZNF341, PXMP2, MPRIP, DPP8, PROSER2, PDLIM2, MAP4K1, AFMID, BEND3, TXNDC11, MCFD2, RPAIN, SULF2, SMCR8, TSEN15, PARP11, MRPL12, CCNK, PJA1, TMEM222,
PDE11A, POLN, HMGCL, PAFAH2, IDUA, SRM, PRRT1B, CTTNBP2NL, TTI1, TOP3A, HEY2, PIK3R6, CACNB3, MCUR1, PGBD5, ZNF775, ANO1, OGDHL, GMPS, ZBTB38, CFAP410, ID3, ZNF121, VPS36, RSRP1,
THEMIS2, DRC3, VRK2, RTN4R, ACAT2, DRG2, SMAP1, MCM2, GALNT12, RPP14, MAN1B1, TMEM186, BATF2, ZFPL1, AASDH, CFAP45, CHCHD6, RIDA, ZSCAN5A, NDUFAF4, ALK, IER5, PDLIM1, FYN, ATP6V1G2,
CYBA, MYBL2, GPX4, TMEM108, PRKN, POLE, MICAL1, ENOPH1, NUP37, ABCA3, SRCAP, CCDC174, SIGIRR, NDFIP1, RNF216, IPO11, SKP1, MLXIPL, ZNF570, PRPF19, AHRR, GATD1, RIPK2, CBX2, COX8A,
UST, FOXN3, GLI1, WDR89, H1-4, ZCCHC2, TROAP, TRABD, MAP4K2, RASAL1, SERGEF, CRTAP, SFPQ, ISG20, SLC30A7, HAX1, ZBTB41, TGFBR3L, REEP6, C14orf93, CISD1, GBP2, ISM1, EIF4A3, MAP2K4,
NOD2, GDF1, UBL5, ZC3H6, RAP1GAP, RNF122, MYBPC2, LIMS1, ZFAND3, GLIPR1, CDCA7, FAM86B1, ZNF641, ALDH4A1, KIF20B, TRDMT1, SSPOP, IGFLR1, PPP1R16A, AACS, ALG1, DACT3, ARAP1, MACIR, RNF32,
ABHD3, SIRT6, PELI3, EXOG, MAF1, R3HDM2, UGT2B11, IFI27L1, LBH, RABAC1, SEMA4F, GDPGP1, DCTPP1, GGCT, IRF9, B9D2, SYAP1, TMEM185B, NUP155, ATXN3, POLR3D, TDP1, PGAM5, ZSCAN9, RARB,
TCF25, SH3BGRL3, DTD1, MTG2, IL12RB1, ZNF266, CEP97, PEAK3, SERTAD1, CBLN3, ZCCHC7, CLDND1, TMEM25, ERN1, GOLGA2, WASF2, PPP2R3B, SACK1F, SENP3, DDX20, LRRC36, XPNPEP1, TTPAL, SLC35F1, DDIAS,
G6PD, CKLF-CMTM1, RMI1, P2RX6, SUPT3H, FARP2, SLC38A1, C2orf42, ZNF460, SNAP91, ALDH5A1, LCORL, ADAM9, MAP3K14, TMPRSS6, ACKR2, RUSC2, PATL2, NECAB2, NFKB1, APEX2, MCTP2, APOL4, TBC1D10C, TMED1,
MCEE, CCDC88B, ZGLP1, PPP1R37, FCHO2, HADHA, METTL9, HDGF, MRNIP, MEA1, RPS6KL1, AGRN, ANKRD23, ACTN4, ZNF212, ACSL6, EIF4H, HSD11B1L, SNRPB, PDZD7, RELN, ZFYVE28, FUCA2, SYNCRIP, SPRING,
LTN1, TCF12, ECSIT, MEGF8, IRF2BP2, MRPL24, IFT27, TMEM200A, MRC2, TCAF1, RASGEF1B, USHBP1, GEMIN5, THOP1, ACTMAP, STRADA, ZNF101, JMJD4, ANKLE2, EXOSC1, ZNF792, ZMYND8, LRRC58, STAT3, RBM38,
ZBTB6, TSPAN5, SRSF11, OR4X1, NDUFAF6, SNX16, CLASP2, CCDC150, SFRP4, PBX3, RHPN1, TAF4, MYO10, CCNB1IP1, NSMCE4A, SEC23B, ATPAF2, FAM161A, CPNE2, HNRNPUL1, PARP1, SRGAP2, BBOF1, CD79A, NDUFAF8,
CASTOR1, ATOSA, CTDSP1, LOC112694756, TSC22D4, CNST, NOP56, TRIM21, GARRE1, ESPL1, GSE1, OGFOD3, WBP1, APOBEC3B, ADCYAP1R1, UQCR11, HEMK1, GPRC5C, KCNG4, NUP35, TTC16, FBXL18, GRIK4, GOSR2, TSLIG3C,
RPL38, TBL3, LRRC8C, CA11, ICAM3, KIF19, QSER1, SLC15A3, ATXN1, MISP3, GIGYF1, CEBPZ, SLC27A4, ANKRD10, TMCC1, ULBP1, DFFB, MIA2, RTCA, MMP2, CRYBG1, DNAJC1, C11orf98, SFXN5, ZC3H3,
SNX9, C2orf15, CCDC142, MRPS7, EEF2, C3, TRPV4, HGH1, AIRE, SH3BP1, TMEM87A, CPTP, EIF4A2, RPS3A, SFXN2, KNTC1, KLHL22, RERE, NCBP2, TOMM7, PREP, MASP1, AFF4, RMND5B, CELA3B,
HARBI1, TMEM53, TFF1, CRYBA4, USP43, TNNI2, FAM32A, DR1, ZDBF2, ASPDH, ATP6V0A2, SOD1, MAST2, PRKDC, TINF2, SPATA20, DAGLA, LCP1, KIF2C, DENND4A, SAXO2, RSPO1, ZCCHC14, TTC13, TIGAR,
CFAP74, NR5A1, PRR12, TBC1D17, RNF217, TPRKB, CCDC6, ZNF57, SPDEF, TTC27, IDH3A, PTS, TPD52L2, COPS6, TOX4, AIF1L, HMGCS1, MCIDAS, TEAD2, KIF15, NFX1, SNPH, AHNAK2, ARF1, MCOLN1,
LAMTOR1, CAPS, VGF, IFT20, SNRNP25, CTTN, C11orf91, DCTD, DNAJC9, NEK6, WWOX, UBQLN1, ZNF565, PARP10, STARD13, DRAP1, TMEM87B, SRI, GRAP2, NUP160, ZC2HC1C, KREMEN2, ZMYM5, EXTL1, MOAP1,
ASCC3, THAP4, DUSP23, HLA-B, C22orf23, MRS2, MED26, MIB2, CD28, CSRNP2, CAB39, ZNF652, EGR4, ACAT1, SGK3, ULK4, TCFL5, TSR3, FBXO7, CDC34, FBXO25, MEIS3, BAIAP2, KDELR2, INTS5,
BDP1, TRIM13, TGIF2-RAB5IF, SYNRG, GABPB2, RAB11A, MESP2, SP3, CFAP65, GBX2, APBB2, ZNF514, FANCI, INTS10, PSME3IP1, LRP2BP, SMTN, GORASP1, KCNIP2, OGG1, MBOAT4, TMEM106C, ABL1, MOSPD1, MAP3K4,
TYK2, POLR3E, NDUFC2-KCTD14, TIGD2, GTF3C4, EVI5L, RNF7, SMIM12, CLIP1, FAM120B, INKA2, USP37, MAFG, GGNBP2, MTRR, ULK3, FBXW2, PHLDB1, ZFP14, COPS8, NPHS1, OBSL1, TMEM183A, KRT1, NUDT4,
RHOQ, EIF4A1, POLR3C, TXNRD1, DNAI1, SNX4, MDK, SYN3, CMTM8, C19orf84, FANCD2, M6PR, ADAMTS12, GNE, ZNF277, TMEM234, BRCA1, CCDC134, GDPD3, PPIL4, PPM1A, CITED4, OTUD4, TXLNA, PALD1,
CLPB, SEL1L, IFT81, DNAJB4, MIIP, SOX9, CCT6B, SYF2, ZNF594, ZNF146, CSNK1G1, FSIP1, H2AC21, TTYH2, VDAC2, MRPS17, ZNF746, SKA1, ANKRD12, TAF5, DHX34, PLA2G1B, CBX5, KANSL2, BPTF,
ZNF784, OGDH, MPHOSPH9, OSBPL6, TRIM46, NAT9, LMBR1, HMGN1, ALG10, ATP6V1A, IER3IP1, ADAM23, IGLV2-18, TIMM50, REXO4, EFNA4, RAP1A, CA14, PABPC1, RNF126, JAK3, NOP53, CUTC, SLC25A42, CLK1,
ITFG2, CBX7, CEP57, VRK3, XRRA1, TMCC2, BOD1L1, GNS, NAE1, PARVG, GCSAM, EPS8L1, NIT2, NR2C1, FRMD8, NDUFA7, WFDC3, SEC61A2, PAX5, CNOT11, RPS10-NUDT3, OTOG, ATPAF1, PPP1R12C, VPS28,
ZNF143, DGKI, LEPR, RAB1A, GTF3C3, NFKBIL1, ADCY6, RBM18, GCSH, MYL6B, RSRC1, SRSF9, RAB37, ACSM3, NHLRC3, MICAL2, KLK1, PRKCD, VAMP4, HSF4, IFT56, YBEY, TRAM2, ABHD16A, KHK,
AJM1, DUS1L, MLEC, RPA1, RANBP3, SEPTIN8, PSMC3IP, FAM120A, ABI2, ERI3, PRPSAP1, MAML2, MT1X, ANAPC15, PSMB7, JMJD6, CXCL8, VMAC, TRAJ23, USP51, CORO6, RNF146, AHCYL1, MAFF, NUP54,
AGK, PLEKHJ1, ROM1, UBR3, CD55, FCGRT, FBN3, TUBG2, UBXN10, CACTIN, WAC, CNIH3, CPEB3, PLEKHG3, MED13L, GTPBP3, PXK, SLC35F5, SKIC2, CNOT6L, MAP1S, CPA1, TOR1A, IQCE, SKA2,
TSSK6, ART5, MARCHF10, THOC1, SMG7, CENPB, BKGD, ATL2, YIF1A, RSF1, KRT10, ZNF513, RXRB, WNT10A, CISD2, HIPK1, APOC2, AGA, WDFY1, EIF2D, LHFPL5, ZSCAN12, TMTC4, CYP2W1, SLC31A1,
PLXND1, SCAND1, STAG1, KCTD11, CASK, PRR22, TMEFF1, LARP1, NUP93, PFN4, FLOT1, TRIM14, RMDN1, EXOSC3, MPHOSPH8, UBXN1, ARL1, SARDH, B4GALT5, RASGRP2, CTSO, ZBED3, KXD1, TNFAIP1, MICU1,
ABITRAM, CDC25B, STARD8, ABT1, OPA3, RECQL4, CCDC190, DNASE1, UNC93B1, PNPLA7, CNIH2, KRT15, UBXN11, BCL2L2, STARD7, NCOA3, IGF1, MARK2, MVD, ATP5F1E, IRX6, NUP188, H2BC21, SLC9D1, LRRC37B,
TAS2R9, GPATCH2, SORD, IRF2, PHKB, RNF24, NBEAL2, MCM8, ESCO1, UBE2Z, MRTFB, PC, CERCAM, TBX18, HSPA12A, ABHD5, MEF2C, CS, API5, SPSB2, LGALS4, FGFR1OP2, DNMT1, NEURL3, RGS1,
ORMDL1, POU2F1, SGSM1, POR, ANKRD39, ISG20L2, MCTP1, FXYD7, SF3A2, CDC25C, SLC9A8, TMOD2, RUSF1, STAG3, CRYBB1, NAPB, LIN52, KBTBD6, PPP1R15A, AP3S2, ADORA3, KTN1, DENND6B, SEZ6L2, EIF1AD,
CTPS1, TOMM40L, STXBP5, PKD2, H2AC20, DLGAP4, ZNF692, CMTM4, GTPBP8, SAP30L, DDX19A, MXD1, EFR3B, P3H1, FOXH1, PLPBP, SEPTIN2, AMER1, GPR63, TXNDC12, ITLN2, ALDH1A2, DGKD, GFI1, SAP30,
PLXDC1, CATSPERG, C11orf68, CSGALNACT1, NFYA, TMEM161B, NAA40, CTH, PKIG, PYCR2, PIKFYVE, KLHL7, NDST2, TLE3, ZNF605, MMEL1, ROR2, SNAPC4, BSCL2, GLIPR2, RTN2, SAE1, SKIL, NAA15, LDAF1,
CASTOR3P, ACTL6A, BCAM, NOL7, PPM1H, MYL12A, NFATC2IP, FAM199X, ARID4B, SNX17, SBK3, KHSRP, RGS16, MRPL3, FRS2, TOP6BL, RBBP6, COA5, SH3PXD2A, BARHL1, CEP152, GAL3ST4, DYNLL1, SPAG9, RLF,
GM2A, MON1A, CSNK1G2, BHLHE40, FBXW11, PRPF40A, LCN8, MYOM3, PRKD3, PPM1B, MFRP, MZT2B, IPMK, TMEM106B, AGPAT3, NPW, EXOC3, NIF3L1, ZC3HAV1, TNNT1, TMEM123, ARAF, MRPL34, TMED2, ADORA2A,
VPS25, INO80B, SPMIP4, ARHGAP24, FILIP1L, TRABD2B, DRG1, BLOC1S5-TXNDC5, C15orf62, MLF1, FGF11, MITD1, TBC1D24, MAPK10, RIPK3, DOP1A, MAGIX, GABRA6, ZC3H12C, TSC22D1, PDGFB, SIX5, C8orf76, NKPD1, TXNDC17
